microRNA set: FMNL2
Species: Homo sapiens
Database: miEAA, NPInter mature

microRNAs (146):
hsa-miR-101-3p, hsa-miR-106a-3p, hsa-miR-10b-3p, hsa-miR-1179, hsa-miR-1229-3p, hsa-miR-1248, hsa-miR-1251-5p, hsa-miR-1252-5p, hsa-miR-1257, hsa-miR-126-3p, hsa-miR-1264, hsa-miR-1276, hsa-miR-1278, hsa-miR-1284, hsa-miR-1302, hsa-miR-1322, hsa-miR-1323, hsa-miR-135a-5p, hsa-miR-135b-3p, hsa-miR-138-2-3p, hsa-miR-145-3p, hsa-miR-146a-3p, hsa-miR-146b-3p, hsa-miR-147a, hsa-miR-153-3p,
hsa-miR-154-3p, hsa-miR-16-2-3p, hsa-miR-17-3p, hsa-miR-181a-3p, hsa-miR-181b-5p, hsa-miR-181c-3p, hsa-miR-181d-5p, hsa-miR-1912-3p, hsa-miR-195-3p, hsa-miR-1972, hsa-miR-203a-3p, hsa-miR-2053, hsa-miR-2054, hsa-miR-20a-3p, hsa-miR-20b-3p, hsa-miR-21-3p, hsa-miR-2115-3p, hsa-miR-219a-1-3p, hsa-miR-22-3p, hsa-miR-223-3p, hsa-miR-224-3p, hsa-miR-27b-3p, hsa-miR-300, hsa-miR-302a-3p, hsa-miR-302c-3p,
hsa-miR-302f, hsa-miR-3133, hsa-miR-3134, hsa-miR-3143, hsa-miR-3145-3p, hsa-miR-3153, hsa-miR-3163, hsa-miR-3171, hsa-miR-3188, hsa-miR-3190-5p, hsa-miR-32-3p, hsa-miR-3201, hsa-miR-320a-3p, hsa-miR-320b, hsa-miR-320c, hsa-miR-320d, hsa-miR-330-3p, hsa-miR-338-3p, hsa-miR-33a-3p, hsa-miR-33b-3p, hsa-miR-374b-3p, hsa-miR-381-3p, hsa-miR-409-3p, hsa-miR-410-3p, hsa-miR-412-3p,
hsa-miR-4262, hsa-miR-4275, hsa-miR-4298, hsa-miR-4299, hsa-miR-4310, hsa-miR-4311, hsa-miR-4314, hsa-miR-4321, hsa-miR-4327, hsa-miR-4328, hsa-miR-4330, hsa-miR-448, hsa-miR-455-3p, hsa-miR-466, hsa-miR-487a-3p, hsa-miR-494-3p, hsa-miR-508-3p, hsa-miR-513b-5p, hsa-miR-517-5p, hsa-miR-517c-3p, hsa-miR-518c-3p, hsa-miR-518d-3p, hsa-miR-518f-3p, hsa-miR-5195-3p, hsa-miR-519d-3p,
hsa-miR-520d-3p, hsa-miR-522-3p, hsa-miR-524-3p, hsa-miR-526b-3p, hsa-miR-541-3p, hsa-miR-543, hsa-miR-545-3p, hsa-miR-548a-3p, hsa-miR-548b-3p, hsa-miR-548c-3p, hsa-miR-548d-3p, hsa-miR-548e-3p, hsa-miR-548f-3p, hsa-miR-548g-3p, hsa-miR-548j-5p, hsa-miR-548k, hsa-miR-548n, hsa-miR-548o-3p, hsa-miR-548q, hsa-miR-548t-5p, hsa-miR-548u, hsa-miR-548w, hsa-miR-548x-3p, hsa-miR-551b-3p, hsa-miR-556-3p,
hsa-miR-559, hsa-miR-561-3p, hsa-miR-568, hsa-miR-570-3p, hsa-miR-583, hsa-miR-586, hsa-miR-625-3p, hsa-miR-641, hsa-miR-643, hsa-miR-654-3p, hsa-miR-656-3p, hsa-miR-659-3p, hsa-miR-711, hsa-miR-885-3p, hsa-miR-889-3p, hsa-miR-890, hsa-miR-891b, hsa-miR-9-3p, hsa-miR-922, hsa-miR-938, hsa-miR-944
